Organism: Rattus norvegicus
Source: miEAA, GO Annotations indirect mature

microRNAs (1):
- rno-miR-221-5p

microRNA set: membrane to membrane docking (GO:0022614)
